P02722 Acetate utilization
Mus musculus, miEAA, miRWalk Pathways mature

microRNAs (2):
- mmu-miR-181a-5p
- mmu-miR-324-3p
